Organism: Rattus norvegicus
Source: Reactome, Enrichment Map gene sets
Note: members projected from human orthologs

Genes (222):
Tmem186 Etfa Atp5mg Cox7a2l Atp5f1c Slc25a4 Atp5mc3 Pgam5 Cox4i1 Sdhc Hccs Timmdc1 Ndufb8 Uqcrq Fahd1 Ndufb11 Timm21 Ndufb4l5 mt-Atp8 Atp5mc1 Cs Cox4i2 Slc25a18 Cox20 Uqcrb
Ubc Cox15 Cox5b mt-Co2 Ndufv3 Etfdh Uqcrc1 Etfb mt-Nd5 Ndufaf6 Pdhb Aco2 Uqcrc2 Slc25a14 Tmem177 Lyrm4 Hscb Nnt Me3 Wdr26 L2hgdh AC132020.1 Gpt Idh2 Dld
Ndufb1 Acat1 Cox8c Ndufaf2 Ndufa2 Ndufs5 Slc25a27 Uqcr10 Slc25a22 Lyrm2 Cycsl3 Me2 Pkml1 Ndufs7 Atp5f1e Mkln1 Pdk1 Ucp2 Ndufa3-ps3 Ndufa8 Surf1 Ucp1 Cox16 Pklr Ldhal6b
Cox7a2 Sco1 Ndufaf3 Rmnd5a Pdha1l1 Ndufc2 mt-Nd3 Suclg2 Pdk2 Atp5mc2 D2hgdh Ndufb7 Mdh1 Smim20 LOC120101567 Dmac1 Sdhaf2 Ranbp9 Ndufs1 Pdp1 Sucla2 mt-Nd2 mt-Co1 Dmac2l Dmac2
Atp5pb Ndufv1 Slc25a12 Ndufa10 Ndufa9 Ndufb6 Pdha1 Cox18 Me1 Pdp2 Nfs1 Ndufa11 Atp5f1d Ndufa6 Higd1c Cox11 Pc Sdhd Cox7b Rps27a Ndufv2 Dlst Sdhb Cox5a mt-Cytb
Acad9 Got2 Adhfe1 Glo1 Cox6c Slc25a13 Nek1 Atp5mf Kgd4 Cycsl2 Coxfa4 mt-Nd6 Ecsit Ndufaf5 Atp5f1a Idh3a Coa3 Hspa9 Idh3b Gid8 Atp5mk Uqcrh Sirt3 mt-Nd1 Cox6b1
Fh Ogdh Pdpr Pm20d1 Pdk3 Pdk4 Ndufs3 Mdh2 Ndufs6 Maea Gid4 Iscu Atp5po Ldhc Armc8 Nubpl Cox6a2 mt-Nd4 Sdha Cyc1 Idh3g Gstz1 Ndufs2 Sirt4 Atp5me
Ndufb10 Coq10b Rmnd5b Slc25a11 Sco2 Ndufa12 Ubb Uqcrfs1 mt-Atp6 Ndufab1 Ttc19 Ndufa5 Atp5pd Ndufb2 Vdac1 Ndufaf1 Ndufa13 Atp5f1b Ndufb5 Cox6b2 Ndufs4 Ndufc1 Pdha2 Ldha Tmem126b
Hagh Cox14 mt-Co3 Atp5pf Pdhx Suclg1 Ndufaf4 Cycs Fxn Cox8a Ldhb Dlat Cox7c Ndufs8 Got1 Trap1 Ucp3 Ubbl1 Coq10a Ndufb3 Cox6a1 Lyrm7

Pathway: Aerobic respiration and respiratory electron transport
Identifier: 10183811
